Histone-lysine N-methyltransferase KMT5C (KMT5C)
Therapeutic Target Database, preclinical target

Gene: KMT5C
Synonyms: Lysine N-methyltransferase 5C; Lysine-specific methyltransferase 5C; Suppressor of variegation 4-20 homolog 2; Su(var)4-20 homolog 2; Suv4-20h2; [histone H4]-N-methyl-L-lysine20 N-methyltransferase KMT5B; [histone H4]-lysine20 N-methyltransferase KMT5B
EC number: EC 2.1.1.361
Function: Histone methyltransferase that specifically methylates monomethylated 'Lys-20' (H4K20me1) and dimethylated 'Lys-20' (H4K20me2) of histone H4 to produce respectively dimethylated 'Lys-20' (H4K20me2) and trimethylated 'Lys-20' (H4K20me3) and thus regulates transcription and maintenance of genome integrity. In vitro also methylates unmodified 'Lys-20' (H4K20me0) of histone H4 and nucleosomes. H4 'Lys-20' trimethylation represents a specific tag for epigenetic transcriptional repression. Mainly functions in pericentric heterochromatin regions, thereby playing a central role in the establishment of constitutive heterochromatin in these regions. KMT5C is targeted to histone H3 via its interaction with RB1 family proteins (RB1, RBL1 and RBL2) (By similarity). Facilitates TP53BP1 foci formation upon DNA damage and proficient non-homologous end-joining (NHEJ)-directed DNA repair by catalyzing the di- and trimethylation of 'Lys-20' of histone H4. May play a role in class switch reconbination by catalyzing the di- and trimethylation of 'Lys-20' of histone H4 (By similarity).

Drugs by highest clinical status
Preclinical: A-196
